Organism: Macaca mulatta
Source: Gene Ontology annotations
Aspect: biological process
Evidence codes: IEA electronic annotation

Genes annotated directly (3):
- SLC22A2 (solute carrier family 22 member 2): involved in, IEA
- SLC22A3 (solute carrier family 22 member 3): involved in, IEA
- SLC29A4 (solute carrier family 29 member 4): involved in, IEA

Further genes annotated to more specific terms (2):
SLC18A2, SNAP23

GO term: histamine transport
The directed movement of histamine into, out of or within a cell, or between cells, by means of some agent such as a transporter or pore. Histamine is a physiologically active amine, found in plant and animal tissue and released from mast cells as part of an allergic reaction in humans.
Identifier: GO:0051608
Parent terms: is a nitrogen compound transport
Child terms with annotated genes: histamine secretion (2); histamine uptake (4)
